Progressive Neurological Conditions (part 9 of 15)
Homo sapiens, PanelApp Australia gene panels (green: diagnostic grade; amber: borderline; red: low evidence)

Parent terms: is a Neurology and neurodevelopmental disorders

Genes on the panel, continued:
- MTO1: green, (biallelic; Combined oxidative phosphorylation deficiency 10, OMIM #614702) PMID:26061759 PMID:29331171
- MTOR (mechanistic target of rapamycin kinase): green, (monoallelic; Smith-Kingsmore syndrome, MIM# 616638; Focal cortical dysplasia, type II, somatic, MIM# 607341) PMID:28892148 PMID:25878179
- MTPAP: green, (biallelic; Spastic ataxia 4, autosomal recessive 613672; Lethal encephalopathy) PMID:20970105 PMID:25008111 | amber, (biallelic; ?Ataxia, spastic, 4,; Autosomal recessive spastic ataxia 4, 613672) PMID:20970105 PMID:26319014 | red, (biallelic; ?Spastic ataxia 4, autosomal recessive, 613672; Ataxia, spastic, 4) PMID:27391121 PMID:20970105
- MTR: green, (biallelic; Homocystinuria-megaloblastic anemia, cblG complementation type, MIM#250940) PMID:25526710 PMID:9683607
- MTRFR: green, (biallelic; Spastic paraplegia 55, autosomal recessive, MIM#615035; Combined oxidative phosphorylation deficiency 7, MIM# 613559) PMID:23188110 PMID:24080142; (biallelic; Spastic paraplegia 55, autosomal recessive, 615035; optic atrophy and spasticity, tibial muscle weakness and atrophy, peripheral neuropathy) PMID:23188110 PMID:24080142; (biallelic; Spastic paraplegia 55, autosomal recessive, MIM#615035; HMSN) PMID:20301682 PMID:23188110
- MTRR: green, (biallelic; Homocystinuria-megaloblastic anemia, cbl E type MIM#236270; Disorders of the metabolism of sulphur amino acids) PMID:27604308 PMID:9501215
- MTTP: green, (biallelic; Abetalipoproteinemia, 200100; Abetalipoproteinemia); (biallelic; Abetalipoproteinemia (MIM#200100); Young onset) PMID:33994405
- MTX2: green, (biallelic; Mandibuloacral dysplasia progeroid syndrome, MIM# 619127) PMID:38250156 PMID:32917887
- MVK: green, (biallelic; Mevalonic aciduria 610377) PMID:12563048 PMID:10401001; (biallelic; Mevalonic aciduria MIM#610377; Disorders of sterol biosynthesis) PMID:27604308 PMID:1377680
- MYCBP2: red, (monoallelic; Neurodevelopmental disorder, MONDO:0700092, MYCBP2-related; corpus callosum abnormalities)
- MYH1: amber, (biallelic; rhabdomyolysis, susceptibility to MONDO:0979250, MYH1-related) PMID:33755318 PMID:39687948
- MYH11: red, (monoallelic; Aortic aneurysm, familial thoracic 4, 132900; moyamoya-like angiopath) PMID:16444274 PMID:32081817
- MYH14: green, (monoallelic; Peripheral neuropathy, myopathy, hoarseness, and hearing loss MIM#614369) PMID:21480433 PMID:35274842
- MYH3: red, (monoallelic; paresthesia; rhabdomyolysis) PMID:28779239
- MYH7: green, (monoallelic; Laing distal myopathy (MIM#160500); Scapuloperoneal syndrome, myopathic type (MIM#181430)) PMID:27387980 PMID:20733148
- MYL2: green, (biallelic; Myopathy, myofibrillar, 12, infantile-onset, with cardiomyopathy (MIM#619424)) PMID:23365102 PMID:9673982
- MYO9B: amber, (biallelic; Charcot-Marie-Tooth disease type 2 (MONDO:0018993), MYO9B-related) PMID:40382695
- MYORG: green, (both monoallelic and biallelic; Basal ganglia calcification, idiopathic, 7, MIM#618317) PMID:30656188 PMID:30649222; (biallelic; Basal ganglia calcification, idiopathic, 7, autosomal recessive, OMIM #618317; Primary familial brain calcification) PMID:32211515 PMID:30656188
- MYOT (myotilin): green, (monoallelic; Myopathy, myofibrillar, 3	(MIM#609200)) PMID:30055862 PMID:21336781
- MYT1L: green, (monoallelic; Mental retardation, autosomal dominant 39, MIM# 616521) PMID:32065501
- NAA10: green, (x-linked; NAA10-related syndrome MONDO:0100124) PMID:11426460 PMID:29957440
- NAA15: green, (monoallelic; Intellectual developmental disorder, autosomal dominant 50, with behavioral abnormalities - MIM#617787) PMID:38380600 PMID:36221186
- NAA60 (N-alpha-acetyltransferase 60, NatF catalytic subunit): green, (biallelic; Basal ganglia calcification, idiopathic, 9, autosomal recessive, MIM# 620786)
- NACC1: green, (monoallelic; chorea; dystonia) PMID:38698576; (monoallelic; Neurodevelopmental disorder with epilepsy, cataracts, feeding difficulties, and delayed brain myelination - MIM#617393) PMID:28132692
- NADK2: green, (biallelic; 2,4-dienoyl-CoA reductase deficiency, MIM#	616034) PMID:24847004 PMID:27940755; (biallelic; 2,4-dienoyl-CoA reductase deficiency, MIM#	616034) PMID:24847004 PMID:29388319
- NAGA: green, (biallelic; Kanzaki disease, MIM#609242); (biallelic; Kanzaki disease, MIM# 609242; Schindler disease, type I and type II 609241) PMID:11313741 PMID:31468281 | amber, (biallelic; Schindler disease, type I and type II 609241) PMID:8782044 PMID:31468281
- NAGLU: green, (biallelic; Mucopolysaccharidosis type IIIB (Sanfilippo B) - 252920; Seizures) PMID:34396902 PMID:25818867; (both monoallelic and biallelic; Mucopolysaccharidosis type IIIB (Sanfilippo B), MIM# 252920; MONDO:0009656) PMID:25818867 PMID:8650226 | amber, (both monoallelic and biallelic; Mucopolysaccharidosis type IIIB (Sanfilippo B), AR, 252920; Late-onset painful sensory neuropathy, AD) PMID:25818867 PMID:12202988; (monoallelic; ?Charcot-Marie-Tooth disease, axonal, type 2V, 616491; HSAN/SFN)
- NALCN: green, (both monoallelic and biallelic; Congenital contractures of the limbs and face, hypotonia, and developmental delay - MIM#616266; Hypotonia, infantile, with psychomotor retardation and character) PMID:30167850 PMID:25683120
- NAMPT: red, (biallelic; hereditary motor and sensory neuropathy MONDO:0015358) PMID:41004591
- NAPB (NSF attachment protein beta): green, (biallelic; Developmental and epileptic encephalopathy 107 MIM#620033) PMID:26235277 PMID:28097321
- NARS1: green, (both monoallelic and biallelic; Neurodevelopmental disorder with microcephaly, impaired language, and gait abnormalities (NEDMILG), MIM#619091; Neurodevelopmental disorder with microcephaly, i) PMID:32738225
- NARS2 (asparaginyl-tRNA synthetase 2, mitochondrial): green, (biallelic; Combined oxidative phosphorylation deficiency 24 - MIM#616239) PMID:25385316 PMID:25807530; (biallelic; Combined oxidative phosphorylation deficiency 24 - MIM#616239; Deafness, autosomal recessive 94 - MIM#618434) PMID:25385316 PMID:25807530
- NAXD: green, (biallelic; Encephalopathy, progressive, early-onset, with brain edema and/or leukoencephalopathy, 2 MIM#618321) PMID:30576410; (biallelic; Encephalopathy, progressive, early-onset, with brain edema and/or leukoencephalopathy, 2, 618321) PMID:30576410 PMID:31755961
- NAXE: green, (biallelic; Encephalopathy, progressive, early-onset, with brain edema and/or leukoencephalopathy, MIM#617186) PMID:27122014 PMID:27616477; (biallelic; Encephalopathy, progressive, early-onset, with brain oedema and/or leukoencephalopathy, MIM# 617186) PMID:27122014 PMID:27616477
- NBEA: green, (monoallelic; Neurodevelopmental disorder with or without early-onset generalized epilepsy, MIM# 619157; Intellectual disability) PMID:30269351 PMID:28554332
- NCDN: green, (both monoallelic and biallelic; Neurodevelopmental disorder with infantile epileptic spasms (NEDIES), MIM#619373) PMID:33711248
- NCKAP1: green, (monoallelic; Neurodevelopmental disorder (MONDO#0700092) , NCKAP1-related) PMID:33157009
- NCOR1: green, (both monoallelic and biallelic; complex neurodevelopmental disorder, MONDO:0100038) PMID:32034166 PMID:31849593
- NDC1: green, (biallelic; Neurodevelopmental disorder with achalasia, polyneuropathy, and alacrima, MIM# 621328) PMID:39003500 PMID:19782045
- NDE1 (nudE neurodevelopment protein 1): green, (biallelic; Microcephaly with lissencephaly and/or hydranencephaly, MONDO:0700116) PMID:30637988
- NDP: red, (x-linked; Norrie disease, MIM#310600) PMID:17334993
- NDRG1: green, (biallelic; HMSN; Charcot Marie Tooth disease, type 4D, 601455) PMID:10831399 PMID:24136616
- NDST1: green, (biallelic; Mental retardation, autosomal recessive 46 - MIM#616116) PMID:25125150 PMID:21937992
- NDUFA1: green, (x-linked; Mitochondrial complex I deficiency, nuclear type 12 MIM#301020) PMID:29506883 PMID:19185523
- NDUFA10: green, (biallelic; Mitochondrial complex I deficiency, nuclear type 22 - MIM#618243) PMID:21150889 PMID:26741492 | red, (biallelic; Mitochondrial complex I deficiency, nuclear type 22 - MIM#618243) PMID:21150889 PMID:26741492
- NDUFA11: amber, (biallelic; Mitochondrial complex I deficiency, nuclear type 14, MIM#618236) PMID:18306244 PMID:31074871 | red, (biallelic; Mitochondrial complex I deficiency, nuclear type 14, MIM#618236) PMID:18306244 PMID:31074871
- NDUFA12: green, (biallelic; Mitochondrial complex I deficiency, nuclear type 23 618244) PMID:21617257 PMID:33715266
- NDUFA13 (NADH:ubiquinone oxidoreductase subunit A13): green, (biallelic; Mitochondrial complex I deficiency, nuclear type 28, MIM# 618249) PMID:25901006 PMID:32722639
- NDUFA2: green, (biallelic; Mitochondrial complex I deficiency, nuclear type 13 - MIM#618235) PMID:28857146 PMID:32154054 | amber, (biallelic; Mitochondrial complex I deficiency, nuclear type 13 - MIM#618235; Leigh syndrome due to mitochondrial complex I deficiency, MIM#256000) PMID:28857146 PMID:32154054; (biallelic; Mitochondrial complex I deficiency, nuclear type 13 618235; leukoencephalopathy) PMID:28857146 PMID:32154054
- NDUFA3: green, (biallelic; Mitochondrial disease, MONDO:0044970,NDUFA3-related) PMID:41038977 PMID:39661167
- NDUFA5: green, (biallelic; Mitochondrial disease, MONDO:0044970, NDUFA5-related) PMID:41916321
- NDUFA6 (NADH:ubiquinone oxidoreductase subunit A6): green, (biallelic; Mitochondrial complex I deficiency, nuclear type 33, MIM#	618253) PMID:30245030 | red, (biallelic; Mitochondrial complex I deficiency, nuclear type 33, MIM#618253) PMID:30245030
- NDUFA8: amber, (biallelic; Mitochondrial complex I deficiency, nuclear type 37, MIM# 619272; Developmental delay) PMID:32385911 PMID:33153867; (biallelic; Mitochondrial complex I deficiency, nuclear type 37 - 619272; Epilepsy) PMID:32385911 PMID:33153867
- NDUFA9: green, (biallelic; Mitochondrial complex I deficiency, nuclear type 26) PMID:28671271
- NDUFAF1: green, (biallelic; Mitochondrial complex I deficiency, nuclear type 11 - MIM#618234) PMID:17557076 PMID:21931170; (biallelic; Mitochondrial Leukoencephalopathy)
- NDUFAF2: green, (biallelic; Mitochondrial complex I deficiency, nuclear type 10 - MIM#618233) PMID:33528536 PMID:34364746
- NDUFAF3: green, (biallelic; Mitochondrial complex I deficiency 252010); (biallelic; Mitochondrial complex I deficiency, nuclear type 18 - MIM#618240) PMID:27986404 PMID:29344937 | amber, (biallelic; Mitochondrial complex I deficiency, MIM#252010)
- NDUFAF4: green, (biallelic; Mitochondrial complex I deficiency, nuclear type 15 - MIM#618237) PMID:32949790 PMID:28853723 | amber, (biallelic; Mitochondrial complex I deficiency, MIM#252010) PMID:28853723 PMID:19463981
- NDUFAF5: green, (biallelic; Mitochondrial complex I deficiency, nuclear type 3 MIM#618224) PMID:34797029
- NDUFAF6: green, (biallelic; Mitochondrial complex I deficiency, nuclear type 17 (MIM#618239)) PMID:30642748
- NDUFAF7: red, (monoallelic; Pathologic myopia) PMID:28837730
- NDUFAF8 (NADH:ubiquinone oxidoreductase complex assembly factor 8): green, (biallelic; Leigh syndrome) PMID:31866046 | amber, (biallelic; Mitochondrial complex I deficiency, nuclear type 34, MIM#618776; Leigh Syndrome MONDO:0009723)
- NDUFB10: green, (biallelic; fatal infantile lactic acidosis; cardiomyopathy) PMID:28040730 PMID:32025618
- NDUFB11: green, (x-linked; Linear skin defects with multiple congenital anomalies 3, XLD (MIM#300952); MONDO:0010494) PMID:28050600 PMID:27488349
- NDUFB3: green, (biallelic; Mitochondrial complex I deficiency, nuclear type 25, MIM# 618246; MONDO:0032629) PMID:22499348 PMID:27091925
- NDUFB7: green, (biallelic; Mitochondrial complex I deficiency nuclear type 39 (MC1DN39), MIM#620135) PMID:33502047 PMID:27626371
- NDUFB8: green, (biallelic; Mitochondrial complex I deficiency, nuclear type 32 - MIM#618252) PMID:29429571
- NDUFB9: amber, (biallelic; Mitochondrial complex I deficiency, nuclear type 24, MIM#618245) PMID:22200994 PMID:38129218
- NDUFC2: amber, (biallelic; Mitochondrial complex I deficiency, nuclear type 36, MIM#	619170) PMID:32969598
- NDUFS1: green, (biallelic; Mitochondrial complex I deficiency; General Leukodystrophy & Mitochondrial Leukoencephalopathy); (biallelic; Mitochondrial complex I deficiency, nuclear type 5 - MIM#618226) PMID:33751534 PMID:24952175 | amber, (biallelic; Mitochondrial complex I deficiency, MIM#252010)
- NDUFS2: green, (biallelic; Mitochondrial complex I disorders; Leigh syndrome); (biallelic; Mitochondrial complex I deficiency, nuclear type 6 - MIM#618228) PMID:28031252 PMID:31411514 | amber, (biallelic; Mitochondrial complex I deficiency, MIM#252010) PMID:23266820 PMID:22036843
- NDUFS3: green, (biallelic; Mitochondrial complex I deficiency, nuclear type 8 - MIM#618230) PMID:22499348 PMID:30140060
- NDUFS4 (NADH:ubiquinone oxidoreductase subunit S4): green, (biallelic; Mitochondrial complex I deficiency, nuclear type 1, 252010; Leigh syndrome, MIM#252010) PMID:10944442 PMID:27079373; (biallelic; Mitochondrial complex I deficiency, nuclear type 1 - MIM#252010) PMID:11181577 PMID:11165261; (biallelic; Mitochondrial complex I deficiency; Mitochondrial complex I disorders)
- NDUFS6: green, (biallelic; Mitochondrial complex I deficiency, nuclear type 9 - MIM#618232) PMID:15372108 PMID:19259137 | amber, (biallelic; Mitochondrial complex I deficiency, MIM#252010) PMID:15372108 PMID:19259137
- NDUFS7 (NADH:ubiquinone oxidoreductase core subunit S7): green, (biallelic; General Leukodystrophy & Mitochondrial Leukoencephalopathy; Mitochondrial respiratory chain complex I deficiency); (biallelic; Mitochondrial complex I deficiency, nuclear type 3 (MIM# 618224)) PMID:22644603 | amber, (biallelic; Leigh syndrome, MIM#256000) PMID:17604671 PMID:17275378
- NDUFS8: green, (biallelic; Mitochondrial complex I deficiency, nuclear type 2 MIM#618222) PMID:23430795 PMID:9837812; (biallelic; Mitochondrial complex I disorders; Leigh syndrome due to mitochondrial complex I deficiency)
- NDUFV1: green, (biallelic; Mitochondrial Leukoencephalopathy); (biallelic; Mitochondrial complex I deficiency, nuclear type 4 MIM#618225) PMID:34807224
- NDUFV2: green, (biallelic; Mitochondrial complex I deficiency, nuclear type 7 (MIM#618229)) PMID:12754703 PMID:19167255; (biallelic; Mitochondrial complex I deficiency, nuclear type 7	(MIM#618229)) PMID:33811136 | amber, (biallelic; Mitochondrial complex I deficiency, nuclear type 7 - MIM#618229) PMID:33811136 PMID:34405929
- NEB: green, (biallelic; distal myopathy MONDO:0018949) PMID:21724397 PMID:17525139
- NECAP1: amber, (biallelic; Epileptic encephalopathy, early infantile, 21, MIM#615833) PMID:24399846 PMID:30626896
- NEDD4L: green, (monoallelic; Periventricular nodular heterotopia 7, MIM#617201) PMID:28515470 PMID:23934111
- NEFH: green, (monoallelic; Charcot-Marie-Tooth disease, axonal, type 2CC, 616924; HMSN) PMID:30992180 PMID:27040688 | red, (monoallelic; amyotrophic lateral sclerosis MONDO:0004976)
- NEFL: green, (both monoallelic and biallelic; Charcot Marie Tooth disease, type 2E, 607684; Charcot-Marie-Tooth disease, dominant intermediate G, 617882) PMID:10841809 PMID:12393795
- NEFM: red, (biallelic; Cerebellar ataxia, MONDO:0000437) PMID:41913087
- NEK1 (NIMA related kinase 1): green, (monoallelic; Amyotrophic lateral sclerosis, susceptibility to, 24 MIM#617892) PMID:31768050 PMID:26945885
- NEMF: green, (both monoallelic and biallelic; Intellectual developmental disorder with speech delay and axonal peripheral neuropathy, MIM# 619099; Intellectual disability) PMID:32934225
- NEU1: green, (biallelic; Sialidosis, type I and type II, MIM# 256550; MONDO:0009738) PMID:8985184 PMID:9054950; (biallelic; Sialidosis, type I/II MIM#256550) PMID:25401298 PMID:14517945
- NEUROD2: green, (monoallelic; Epileptic encephalopathy, early infantile, 72, MIM#	618374) PMID:30323019
- NEXMIF: green, (x-linked; Mental retardation, X-linked 98, MIM# 300912) PMID:27358180
- NF1: green, (monoallelic; Moyamoya disease; Neurofibromatosis, type 1 162200) PMID:10754001 | amber, (monoallelic; Neurofibromatosis, type 1 (MIM#162200)) PMID:34944956
- NFE2L2: green, (monoallelic; Immunodeficiency, developmental delay, and hypohomocysteinemia MONDO:0060591; Disorders of glutathione metabolism) PMID:29018201
- NFS1: green, (biallelic; Combined oxidative phosphorylation deficiency 52, MIM#619386; Complex II/III deficiency) PMID:24498631 PMID:33457206
- NFU1: green, (biallelic; Multiple mitochondrial dysfunctions syndrome 1, MIM#605711) PMID:29441221 PMID:21944046; (biallelic; Multiple mitochondrial dysfunctions syndrome 1, MIM# 605711) PMID:21944046 PMID:22077971; (biallelic; Multiple mitochondrial dysfunctions syndrome 1 (MIM#605711); Spastic paraplegia 93, autosomal recessive, MIM# 620938) PMID:36256512
- NGF: green, (biallelic; Neuropathy, hereditary sensory and autonomic, type V, 608654; HSAN 5) PMID:26562335 PMID:20978020; (biallelic; HSAN/SFN; Neuropathy, hereditary sensory and autonomic, type V, MIM# 608654) PMID:14976160 PMID:20978020
- NGLY1: green, (biallelic; Congenital disorder of deglycosylation 1 (CDDG1) (MIM#615273); Developmental delay, choreoathetosis, alacrimia, seizures, microcephaly, transaminitis, neuropath) PMID:22581936 PMID:27388694; (biallelic; Congenital disorder of deglycosylation, MIM# 615273; alacrima, movement disorder, microcephaly, abnormal LFTs) PMID:24651605 PMID:27388694; (biallelic; Congenital disorder of deglycosylation, MIM# 615273) PMID:32259258 PMID:24651605
- NHLRC1: green, (biallelic; Epilepsy, progressive myoclonic 2B (Lafora) 254780) PMID:21505799 PMID:12958597; (biallelic; Epilepsy, progressive myoclonic 2B (Lafora Disease) MIM#254780) PMID:28556688 PMID:34117373; (biallelic; Progressive myoclonic epilepsy 2B, Lafora, 254780; Epilepsy, progressive myoclonic 2B (Lafora) 254780) | amber, (biallelic; Epilepsy, progressive myoclonic 2B (Lafora), MIM# 254780; Lafora disease) PMID:22425593 PMID:32301727
- NIPA1: green, (monoallelic; Spastic paraplegia 6) PMID:21419568; (monoallelic; Spastic paraplegia 6, autosomal dominant, MIM#	600363) PMID:14508710 PMID:15711826
- NIT1: green, (biallelic; Brain small vessel disease 4, MIM# 621313) PMID:38430071
- NKX2-1: green, (monoallelic; Choreoathetosis, hypothyroidism, and neonatal respiratory distress 610978; Choreoathetosis, hypothyroidism and neonatal respiratory distress, 610978) PMID:10931427 PMID:27066577; (monoallelic; Chorea, hereditary benign MIM#118700; Choreoathetosis, hypothyroidism, and neonatal respiratory distress MIM#610978) PMID:24714694 PMID:30186310
- NKX6-2: green, (biallelic; Spastic ataxia 8, autosomal recessive, with hypomyelinating leukodystrophy MIM#617560) PMID:30285346 PMID:28575651; (biallelic; Autosomal recessive spastic ataxia 8 with hypomyelinating leukodystrophy, 617560; Spastic ataxia 8, autosomal recessive, with hypomyelinating leukodystrophy 617); (biallelic; Spastic ataxia 8, autosomal recessive, with hypomyelinating leukodystrophy 617560); (biallelic; Spastic ataxia 8, autosomal recessive, with hypomyelinating leukodystrophy, 617560; MONDO:0033043) PMID:28575651 PMID:15601927
- NME3: red, (biallelic; Hypotonia; Neurodegeneration) PMID:30587587
- NMNAT2: amber, (biallelic; polyneuropathy; erythromelalgia) PMID:31132363 PMID:25271157
- NNT: green, (biallelic; Glucocorticoid deficiency 4, with or without mineralocorticoid deficiency MIM#614736) PMID:26309815 PMID:22634753
- NOL10: red, (biallelic; NOL10-related neurological disorder MONDO:0100545) PMID:41093997
- NOL3: red, (monoallelic; Myoclonus, familial cortical) PMID:22926851
- NOS3: amber, (biallelic; Moyamoya disease 8, MIM# 621469) PMID:36941667 PMID:37383439
- NOTCH1: green, (monoallelic; Genetic cerebral small vessel disease (MONDO:0018787), NOTCH1-related) PMID:35947102
- NOTCH3: green, (biallelic; neurodevelopmental disorder MONDO:0700092, NOTCH3-related; Cerebral arteriopathy with subcortical infarcts and leukoencephalopathy 1 - 125310) PMID:33020014 PMID:30776699; (both monoallelic and biallelic (but biallelic mutations cause a more severe disease form); Cerebral arteriopathy with subcortical infarcts and leukoencephalopathy 1 125310) PMID:31960911; (both monoallelic and biallelic (but biallelic mutations cause a more severe disease form); neurodevelopmental disorder MONDO:0700092, NOTCH3-related; Cerebral arteriopathy with subcortical infarcts and leukoencephalopathy 1 MIM#125310)
- NOVA2 (NOVA alternative splicing regulator 2): green, (monoallelic; Neurodevelopmental disorder with or without autistic features and/or structural brain abnormalities, OMIM #618859); (monoallelic; Neurodevelopmental disorder with or without autistic features and/or structural brain abnormalities, MIM# 618859) PMID:32197073 PMID:35607920
- NPC1: green, (biallelic; Niemann-Pick disease, type C1 and type D, MIM# 257220; MONDO:0009757) PMID:9211849 PMID:11333381; (both monoallelic and biallelic; Niemann-Pick disease, MIM# 257220; Parkinsonism) PMID:24035292 PMID:30369906; (biallelic; Niemann-Pick disease, type C1 MONDO:0009757) PMID:12555942 PMID:20301473; (biallelic; Niemann-Pick disease type C1, 257220; Niemann-Pick disease types C1 and D (#257220)) PMID:10480349 PMID:17003072; 2 more
- NPC2: green, (biallelic; Niemann Pick C2, OMIM 607625; Parkinsonism); (biallelic; Niemann-Pick disease, type C2 MONDO:0011873; Dystonia) PMID:34993563 PMID:17470133; (biallelic; Niemann-pick disease, type C2, MIM# 607625; MONDO:0011873) PMID:11125141 PMID:17470133; (biallelic; Niemann-Pick disease type C2, 607625; Niemann-Pick disease type C2 (#607625)); 1 more | amber, (biallelic; Niemann-pick disease, type C2 607625) PMID:25396745
- NPHP1: green, (biallelic; Joubert syndrome 4)
- NPRL2: green, (monoallelic; Epilepsy, familial focal, with variable foci 2	617116; focal seizures) PMID:26505888 PMID:27173016
- NPRL3: green, (monoallelic; Epilepsy, familial focal, with variable foci 3- MIM#617118) PMID:27173016 PMID:26285051
- NPTX1: green, (monoallelic; cerebellar ataxia MONDO#0000437, NPTX1-related) PMID:34788392 PMID:35288776
- NR2F1: green, (monoallelic; Bosch-Boonstra-Schaaf optic atrophy syndrome, MIM# 615722) PMID:32275123
- NR4A2: green, (monoallelic; Intellectual developmental disorder with language impairment and early-onset DOPA-responsive dystonia-parkinsonism, MIM# 619911) PMID:31428396 PMID:32366965; (monoallelic; Intellectual developmental disorder with language impairment and early-onset DOPA-responsive dystonia-parkinsonism, MIM# 619911) PMID:31922365 | red, (unknown)
- NRDC: green, (biallelic; Neurodevelopmental disorder, MONDO:0700092, NRDC-related) PMID:41449824 PMID:28017472
- NRG1: red, (biallelic; Peripheral neuropathy MONDO:0005244) PMID:35485770
- NRROS: green, (biallelic; neurodegeneration; intracranial calcification) PMID:32100099 PMID:32197075
- NRXN1: green, (both monoallelic and biallelic (but biallelic mutations cause a more severe disease form); Pitt-Hopkins-like syndrome 2 - MIM#614325; Complex neurodevelopmental disorder, MONDO:0100038, NRXN1-related) PMID:25486015 PMID:19896112
- NSD1: green, (monoallelic; Sotos syndrome 1 (MIM#117550), AD) PMID:16010675 PMID:15942875
- NSDHL: green, (x-linked; CHILD syndrome MIM#308050; Disorders of sterol biosynthesis) PMID:27604308 PMID:10710235; (x-linked; CK syndrome (MIM#300831)) PMID:21129721 PMID:15689440
- NSF: green, (monoallelic; Developmental and epileptic encephalopathy 96, MIM# 619340; Seizures) PMID:31675180
- NSRP1: green, (biallelic; Epilepsy; Cerebral palsy) PMID:34385670
- NSUN3: green, (biallelic; Combined oxidative phosphorylation deficiency 48, MIM# 619012) PMID:27356879 PMID:32488845
- NT5C2: green, (biallelic; Spastic paraplegia 45, autosomal recessive, MIM# 613162; MONDO:0013165) PMID:24482476 PMID:32153630
- NT5C3A: green, (biallelic; Anemia, hemolytic, due to UMPH1 deficiency MIM#266120; disorder of pyrimidine metabolism) PMID:11369620 PMID:11369620
- NTRK1: green, (biallelic; hereditary sensory and autonomic neuropathy type 4 MONDO:0009746) PMID:20301726 PMID:11310631; (biallelic; HSAN 4; Insensitivity to pain, congenital, with anhidrosis, 256800) PMID:11668614 PMID:8696348
- NTRK2: green, (monoallelic; Epileptic encephalopathy, early infantile, 58, MIM#	617830) PMID:29100083
- NUBPL: green, (biallelic; Mitochondrial complex I deficiency, nuclear type 21, OMIM # 618242) PMID:23553477 PMID:32518176; (biallelic; Mitochondrial complex I deficiency; Mitochondrial Leukoencephalopathy); (biallelic; Mitochondrial complex I deficiency, nuclear type 21 - MIM#618242) PMID:20818383 PMID:32518176 | amber, (biallelic; Mitochondrial complex I deficiency, MIM#252010) PMID:23553477 PMID:20818383
- NUDT2: green, (biallelic; Intellectual developmental disorder with or without peripheral neuropathy MIM#619844) PMID:27431290 PMID:30059600; (biallelic; Muscular hypotonia; Global developmental delay) PMID:33058507 PMID:27431290
- NUP214: green, (biallelic; Encephalopathy, acute, infection-induced, susceptibility to, 9, MIM# 618426; epileptic encephalopathy) PMID:31178128 PMID:30758658
- NUP54: amber, (biallelic; Dystonia 37, early-onset, with striatal lesions, MIM# 620427; Early onset dystonia) PMID:36333996
- NUP62: red, (biallelic; Leigh syndrome, MONDO:0009723)
- NUS1: green, (monoallelic; Intellectual developmental disorder, autosomal dominant 55, with seizures, MIM#	617831; Parkinsonism) PMID:30348779; (monoallelic; Epilepsy, myoclonus, ataxia and scoliosis; Mental retardation, autosomal dominant 55, with seizures, 617831) PMID:29100083; (monoallelic; Mental retardation, autosomal dominant 55, with seizures, MIM# 617831) PMID:31656175 PMID:29100083 | red, (biallelic; Congenital disorder of glycosylation, type 1aa, MIM#610463) PMID:25066056
- OAT: green, (biallelic; Gyrate atrophy of choroid and retina with or without ornithinemia - MIM#258870) PMID:33068755 PMID:1618792
- OBSCN (obscurin, cytoskeletal calmodulin and titin-interacting RhoGEF): green, (biallelic; Rhabdomyolysis, MONDO:0005290, OBSCN-related)
- OCLN: green, (biallelic; Pseudo-TORCH syndrome 1, MIM#251290) PMID:20727516 PMID:32240828 | red, (biallelic; Pseudo-TORCH syndrome 1 251290)
- OCRL: red, (x-linked; Lowe syndrome MIM#309000) PMID:35919034; (x-linked; Lowe syndrome,  309000)
- ODC1: red, (monoallelic; Bachmann-Bupp syndrome	619075) PMID:30475435 PMID:30239107
- OFD1: green, (biallelic; Joubert syndrome 10) | amber, (x-linked; Orofaciodigital syndrome I (MIM#311200)) PMID:23033313 PMID:31373179
- OGDH: green, (biallelic; Oxoglutarate dehydrogenase deficiency, MIM# 203740; Developmental delay) PMID:32383294
- OGDHL: green, (biallelic; Yoon-Bellen neurodevelopmental syndrome, MIM# 619701; Neurodevelopmental disorder featuring epilepsy, hearing loss, visual impairment, and ataxia) PMID:34800363
- OGT: green, (x-linked; Mental retardation, X-linked 106, MIM#	300997) PMID:28302723 PMID:28584052 | red, (x-linked; Intellectual developmental disorder, X-linked 106	MIM#300997) PMID:28584052
- OPA1 (OPA1 mitochondrial dynamin like GTPase): green, (monoallelic; Optic atrophy plus syndrome (MIM#125250)) PMID:16240368 PMID:18065439; (both monoallelic and biallelic (but biallelic mutations cause a more severe disease form); OPA1-related optic atrophy with or without extraocular features, MONDO:0800181) PMID:30165240; (both monoallelic and biallelic (but biallelic mutations cause a more severe disease form); OPA1-related optic atrophy with or without extraocular features, MONDO:0800181) PMID:30165240 PMID:28494813; (monoallelic; optic atrophy with or without deafness, ophthalmoplegia, myopathy, ataxia, and neuropathy MONDO:0007429) PMID:30165240 PMID:20301426
- OPA3: green, (biallelic; 3-methylglutaconic aciduria, type III, MIM#	258501); (biallelic; 3-methylglutaconic aciduria, type III, MIM# 258501; developmental delay, hypotonia) PMID:20301646 PMID:7510656; (both monoallelic and biallelic (but biallelic mutations cause a more severe disease form); 3-methylglutaconic aciduria, type III (MGA3) (MIM#258501), AR; Optic atrophy 3 with cataract (MIM#165300), AD) PMID:25159689 PMID:31119193; (biallelic; 3-methylglutaconic aciduria, type III, 258501; Optic atrophy 3 with cataract, 165300); 1 more | red, (unknown)
- OPHN1: green, (x-linked; Mental retardation, X-linked, with cerebellar hypoplasia and distinctive facial appearance, MIM#300486) PMID:20528889 PMID:9582072; (x-linked; X-linked mental retardation with cerebellar hypoplasia and distinctive facial appearance, 300486; Mental retardation, X-linked, with cerebellar hypoplasia and d)
- OPLAH: amber, (biallelic; 5-oxoprolinase deficiency MIM#260005; Disorders of the gamma-glutamyl cycle) PMID:27604308 PMID:27477828
- OPTN: green, (both monoallelic and biallelic; Amyotrophic lateral sclerosis 12 with or without frontotemporal dementia (MIM#613435)) PMID:31838784 PMID:20428114; (both monoallelic and biallelic (but biallelic mutations cause a more severe disease form); Amyotrophic lateral sclerosis 12 with or without frontotemporal dementia (MONDO: 0013264, MIM#613435)) PMID:20428114 PMID:31838784
- ORAI1: green, (monoallelic; Myopathy, tubular aggregate, 2 (MIM#615883)) PMID:31448844
- OSGEP: green, (biallelic; Galloway-Mowat syndrome 3, MIM#617729) PMID:33333793
